Curated Gene Ontology annotations of one organism
Evidence codes: EXP inferred from experiment; ISS sequence or structural similarity

proteasome core complex, alpha-subunit complex (cellular component, GO:0019773)
- psmA (Proteasome subunit alpha): part of, ISS

L-cysteine desulfhydrase activity (molecular function, GO:0080146)
- MmarC7_0713 (L-cysteine desulfidase): enables, ISS

L-fuculose-phosphate aldolase activity (molecular function, GO:0008738)
- fucA (L-fuculose phosphate aldolase): enables, ISS

UDP-N-acetyl-D-mannosamine dehydrogenase activity (molecular function, GO:0089714)
- wecC (UDP-N-acetyl-D-mannosamine dehydrogenase): enables, ISS

glycine-tRNA ligase activity (molecular function, GO:0004820)
- glyS (Glycine--tRNA ligase): enables, ISS

phosphoglycerol geranylgeranyltransferase activity (molecular function, GO:0047294)
- MmarC7_1004 (Geranylgeranylglyceryl phosphate synthase): enables, EXP PMID:25219966

protein dimerization activity (molecular function, GO:0046983)
- glyS: enables, ISS

zinc ion binding (molecular function, GO:0008270)
- fucA: enables, ISS

Organism: Methanococcus maripaludis C7
